Curated Gene Ontology annotations of one organism
Evidence codes: IPI physical interaction; NAS non-traceable author statement

periplasmic space (cellular component, GO:0042597)
- bapA (Beta-peptidyl aminopeptidase BapA): located in, NAS PMID:16109932

identical protein binding (molecular function, GO:0042802)
- bapA: enables, IPI with UniProtKB:Q52VH2 PMID:22980995

Organism: Sphingosinicella xenopeptidilytica
